Organism: Homo sapiens
Source: Harmonizome dataset GeneRIF Biological Term Annotations
Set type: biological term
Association: gene-biological term associations from literature-supported statements describing functions of genes
Measurement: association by literature curation

Genes (9):
BST2, EIF2AK2, EIF4B, EIF4H, GGA1, GGA3, HTR2A, STAM, UBD

Gene list: vhs
